GO term: rRNA (adenine-N6,N6-)-dimethyltransferase activity
Species: Pseudomonas aeruginosa PAO1
Database: Gene Ontology annotations
Description: Catalysis of the dimethylation of two adjacent adenine residues in a rRNA, using S-adenosyl-L-methionine as a methyl donor.
Identifier: GO:0000179
Synonyms: 18S rRNA dimethylase activity; dimethyladenosine transferase activity; S-adenosylmethionine-6-N', N'-adenosyl(rRNA) dimethyltransferase activity
Parent terms: is a N-methyltransferase activity; is a rRNA (adenine) methyltransferase activity
Child terms with annotated genes: 16S rRNA (adenine(1518)-N(6)/adenine(1519)-N(6))-dimethyltransferase activity (1)
Aspect: molecular function
Evidence codes: IBA biological aspect of ancestor; IEA electronic annotation

Genes annotated directly (1):
- ksgA (ribosomal RNA small subunit methyltransferase A): enables, IEA; IBA
